Factor: SIRT6 (sirtuin 6) (part 2 of 7)
Species: Homo sapiens
Database: GTRD 20.06
Method: at least one ChIP-seq meta-cluster of the factor in the promoter, -1000 to +100 bp from the transcription start site

Bound genes, continued:
GAGE10, CNR1, LOC124903931, HMCN2, CABLES2, PSMB1, LOC102724135, TRIQK, SNRPF-DT, KRABD3, ENSG00000275785, CFAP184-OT1, C12orf42, LOC286177, ATP8B3, TAC4, SLC16A14P1, TSC22D2, DNPH1, TSLIG2, KRT18P45, RPL9P10, NOCT, SUV39H2, RNASEH2B,
PLEKHG3, CRYZL2P, ENSG00000267432, DLX2-DT, THAP6, RPS3A, DAO, AC008434.1, AC106820.4, ZDHHC5, ENSG00000265257, ZNF583, MIR6080, ENSG00000283084, BCKDK, CHGB, LINC02202, RN7SL1, MIR124-2HG, MICA-AS1, HS3ST5, BLOC1S6, HM13-AS1, ENSG00000234907, MRRF,
FLNA, MGLL, COLGALT1, TUBB8P5, NEIL2, CENPB, NINJ1, BAIAP2L1, SLC35A3, LINC03125, ENSG00000259522, FAR1, CST13P, RBM26, EFNA4-EFNA3, LOC105369329, ENSG00000233609, BCL6, ELAVL4, AC005262.2, RNF32, EFCAB5, FOXE1, PSMB9, RASSF3,
COQ7-DT, CFAP58, EPHA1-AS1, OXR1, IL17B, MIR4668, CENPK, AC091588.1, E2F8, SLC37A3, AL353708.3, METTL21A, HOXA10, DNAJC1, ING1, LMO2, FAM149A, CCDC42, TSTD2, AP006621.1, ARF1, ALDH18A1, C16orf89, ENSG00000237363, PWWP2B,
CABIN1, LOC102723413, RPL7AP53, GSDME, ENSG00000244556, FNBP1, NBPF12, OPA1, ENSG00000279329, EBF1, LOX, RN7SL774P, EIF4A2, UTP4, DUSP10, RNF166, TTLL10-AS1, AL157904.1, CIDEA, DEXI, AC074031.1, ENTR1, NCCRP1, LINC01558, ZNF492,
PLEKHM1P1, GAS2L1P2, NSMCE2, IRX4, SLC38A10, MRNIP, LIFR, RAET1E-AS1, RAD51-AS1, LINC01925, ENSG00000253603, ADARB1, LINC00473, LOC105375341, SRRM4, TUBD1, C15orf61, ENSG00000241162, KDM2B, ENSG00000246627, ADAM15, XRCC5, HYOU1, ZNF502, AC092279.1,
TRAIP, ENSG00000213409, GCN1, ENSG00000255230, CACNG6, AL592071.1, WDR20, GYG2, RNU6-1105P, RELN, RAPGEF4, LOC107985020, COX7B, KF456478.1, RIOX2, SMOX, MIR4688, EPO, RPL7, TNFRSF19, AL355075.4, GPR17, FOXJ3, ENSG00000234964, KCNJ2,
GGCX, AP001160.3, LRFN5, ARL5B, MCPH1, PET117, AC138466.1, CMPK1, TLR4, IQCK, ZCCHC2, NAGS, EARS2, ENSG00000280671, ENSG00000239911, TMED2, LINC01890, SNAP47, NFS1, WDR48, GNA11, FAM135B, PUM3, RHOB, NF1,
ZNF385B, BLK, ENSG00000279959, PIP4K2A, CDH11, AP5S1, CEP295NL, CCAR2, ENSG00000268510, HAUS4, GPNMB, C4orf33, AC063977.6, HLA-G, GALNT3, FOXH1, WASHC5, HACE1, INAVA, CAAP1, UBL7-DT, PRRT2, RRAGC-DT, ENSG00000274420, ENSG00000268889,
RPS2P6, MTCO2P24, GLTC1, RPS3, PNISR, HS3ST4, ASCL2, ANO7, ZIC5, PSME2P1, ENSG00000280303, PIGBOS1, ENSG00000252461, TNFRSF12A, PRKAR1B-AS1, TAF1D, RPL9, ENSG00000204194, NR4A1, RPS10P14, C12orf43, MRPS24, RCN2, KCNA6-AS1, MAP3K4,
ENSG00000242411, SATB1, ENSG00000267047, ENSG00000263219, OSBPL7, PTPN14, EOLA2, ELOB, PGM1, TOP6BL, PACRG, SGSH, AC112907.1, RELA, AC040914.1, SMCO4, SYVN1, NWD2, TBC1D10A, CTRB1, SLC35G2, ENSG00000249673, GDPGP1, AC008115.4, NLRX1,
DNAJB5-DT, GJC3, PRKD1, SUGT1P4-STRA6LP, ENSG00000226856, ENSG00000224543, ENSG00000268107, CGAS, TMEM179, ENSG00000251112, AC008443.4, ENSG00000204003, LINC01124, ENSG00000224476, ENSG00000228624, SLC37A4, KCTD7, UCHL3, KLF15, ENSG00000243498, FLI1, LINC01606, MIR203A, ZNF618, PTPN13,
MIR6089, FAF1, ENSG00000237601, CDKL2, AC018653.3, GRAMD2A, CACNB4, NPY5R, RN7SL266P, ENSG00000233639, ZSCAN10, RPS18P6, MAD2L1, MBOAT7, TMEM198B, HCN1, CCND1, LOC101928965, CYP27B1, INTS8, BCRP4, GNB1-DT, ENSG00000230140, TAF1C, RTN4,
ATP8B1, SRSF7, LRP6, NCSTN, DCAF17, ENSG00000228125, RILP, PTGS2, TCEAL4, MAL2, ENSG00000253639, SH2B3, ENSG00000213612, ENSG00000253483, ENSG00000228703, CATIP-AS1, RBMS3, CSGALNACT2, TMEM225B, SORT1, CETN3-AS1, ENSG00000268148, AHSA1, CLUH, PHYHIPL,
ENSG00000106540, TMEM263-DT, CEP104, AC074183.1, GDF15, PLIN2, CPT1A, ENSG00000278218, ENSG00000278986, BBOF1, LINC01968, PPWD1, CASTOR1, RAB40C, SURF6, ZNF57, CRADD, ENSG00000272639, AUH, H6PD, ID2, UCP2, NUDT13, SLC25A18, PLEKHM1,
AHCTF1, FYB2, PDZD4, FRAT2, AZI2, STEAP1, CLSPN, OSBPL10, MRM3, CUEDC2, HAS1, ENSG00000245552, PISRT1, AC021739.2, MT1M, PRRX2-AS1, CASKIN1, CAPZA1, AC079313.2, PPARA, AL162412.1, TMEM117, INTS5, RPL29, MIA3,
ENSG00000233975, RETN, RUNX3, MRPL11, TMEM45B, BCLAF1, ENSG00000248503, CACNA1H, ENSG00000283580, CDC14A, RBBP4, ENSG00000236200, SDHC, AC021188.1, DENND1A, MAG, DDX50, CEBPB-AS1, VPS28, BHLHA15, CAV2-DT, TMEM109-DT, AC012184.1, AC009133.4, RNF222,
ENSG00000261220, ECHDC2, CNTLN, ATXN1, FAXC, ENSG00000273750, DNAI3, IGHD3-3, ENSG00000279162, INPP4B, ARID3C, FABP5P3, EPHA4, CCDC9B, UQCC6, ABCC5-AS1, SALL4, AIF1L, GPR108, SDHAF3, VPS52, RAD18, LCOR, ENSG00000239523, PALD1,
ABHD3, MIR129-2, AC124057.1, C3orf80, STAM-DT, ENSG00000256742, ENSG00000213438, AIDA, ENSG00000226041, ACER2, MIR148A, ENSG00000275609, ABCD1, SBNO1, ENSG00000260742, LOC124904695, PRKAG1, CLGN, ADD3-AS1, FAM53B, NCKIPSD, ENSG00000255139, SGPP2, SRRM2-AS1, DQX1,
TMEM11, GRHL2, RALY, SLC7A6, PRKN, AGER, ENSG00000245910, KDM7A-DT, C1GALT1, CDK2AP1, ENSG00000260302, PSMD2, NDRG4, ATP5MF, MIS18BP1, ADCY6, DIAPH3, COMMD7, AC245052.1, TNIP3, MT-ND2, MAN1C1, COPS3, ANKRD36C, RNU2-2,
LINS1, SPECC1, TMEM255B, KRIT1, ABCE1, SEMA4G, COPS8-DT, CCDC40, SAMM50, PRPF39, TMPOP2, UBL4A, ZBED1, ENSG00000233720, ENSG00000249085, ADGRV1, CCKBR, CCER2, AC079336.1, ZSCAN5A, U2AF2, INTS10, CCL24, TUBGCP3, HAUS2,
RHPN1-AS1, VPS33B-DT, EFCAB6-DT, C1orf53, PLEKHJ1, AL353771.1, ENSG00000251301, ENSG00000205424, GRAMD1C, NNMT, POLD3, TYMP, BNC2, IGLVIV-65, FBXO7, ENSG00000234142, CCDC157, PRPSAP2, AL592166.1, TASOR, DPEP1, ZWINT, LINC01180, KLF10, RPLP0,
NSUN5, ENSG00000267748, TRIM11, NAGK, AC007029.1, YJEFN3, PPP3CA-DT, CSTF2, BDKRB2, ENSG00000257839, ZNF195, IHO1, ACTG1P19, PLXNB1, SCRN3, YTHDC2, MYH10, TRIM71, ATXN1L, TMEM141, TXNRD3, ENSG00000232807, AC108727.1, PRMT5-DT, ENSG00000258982,
TTC23, SYNGR2, PDCD10, DCLK2, DNAAF4, RPL34P3, AL139288.1, ALDH7A1, ENSG00000258870, SYTL1, ZBTB40, DGKQ, SYTL2, ZDHHC6, ASS1, EVC2, LYPD3, NBN, ENSG00000273571, CAMTA2, BRMS1L, LINC01471, PDGFA-DT, SLC4A7, ENSG00000237974,
SBF2, ADGRA3, LYPLAL1, AP2B1, RGPD3, AC020934.2, TMEM220, ENSG00000272139, TUBB2B, SLC10A5, PEX5L, FOXC1, UBE2B, ENSG00000227873, MTHFR, DCDC2, RANBP1, AD000671.3, HSPA4, ADAMTS5, RASD2, TRAF3IP2, TUSC3, NCOR2, LRRC61,
ENSG00000228366, PHF21B, ARL4C, ZNF277, RPL13P4, ENSG00000276494, AK7, ENSG00000276431, GDI2, LOC102724178, RPL21P122, ENSG00000251161, SPC24, ABCB8, TIGD5, ENSG00000268434, RASGRF1, KCNQ1, AC135048.3, ZNF669, NAGLU, DNAJB11, CIP2A, H2BC15, ENSG00000269693,
DNAJC25, ZBTB49, NPR3, DERL2, AC009119.2, ENSG00000283563, ENSG00000279306, ENSG00000220600, SLC7A1, GPAT3, PPP6R2, ENSG00000250129, SURF2, RBM14-RBM4, TTC17, ENSG00000152926, HEMK2, SCUBE1-AS2, AC100835.1, TAMALIN, APIP, USP1, PPM1L, EIF2D, ARRDC1-AS1,
DPY19L3-DT, FFAR1, MPG, NAXE, MRPL45, ENSG00000260382, HOXC8, AP000892.1, ENSG00000267858, PM20D2, ZNF613, C10orf95, UBL7, DPEP2NB, ENSG00000232098, CYTH3, MAN1B1-DT, OCLN, USH1G, ENSG00000244239, CAPRIN1, CNN2, PITPNM2, MMP23B, MIR4506,
ST20, ENSG00000231884, UPP2, TP53INP2, AC008735.2, FRA10AC1, UBR4, KANK3, SETD9, SLC10A3, STOX1, MIR9-1, DMAP1, PRELID2, MIR877, FOXO1, DYNC2I2, LDLR, WDR72, SDE2, RNA5SP155, LINC01270, PIK3IP1, ITFG2, VRTN,
HYI-AS1, IZUMO4, CCL3-AS1, MYO1G, BCCIP, TUBGCP4, ENSG00000234703, NUDT22, ZNF490, GYG2P2, DENND6B, ENSG00000283065, SERTAD4, ENSG00000249305, ABCB6, ENSG00000215838, CDKN1A, AL499627.2, FBXL17, TRIM33, WNT16, ENSG00000269095, SNX30-DT, PHTF2, DDX39B-AS1,
AC090912.1, ENSG00000271714, EIF4E3, RALGDS, AC096772.1, LRP5L, UBE2Z, SLC38A12, ZNF252P, SNTB1, CYP4A27P, AL451042.1, CERS3, RNF227, B4GALT1-AS1, ENSG00000273049, ENSG00000234509, LINC01555, ZNF423, AL450990.1, FHL2, NCAM1-AS2, BTBD10, TCIRG1, CLIP1,
UBE2R2, LARP4B, EPN2, IBA57-DT, TARS2, ENSG00000226659, ETHE1, BAMBI, MIR638, BRME1, LIN7C, TYRO3, PDGFD, TLK2, ENSG00000261485, SHOC2, SIDT2, ENSG00000237273, LIMS2, AHCYL1, CDC42BPA, FZD4, MXD3, TEX30, C22orf23,
GLTPD2, B3GALT4, RNY3, TPD52, GPR176-DT, LINC01569, VEZF1, KRT23, FER1L5, TCOF1, LUC7L, MYADM, ZNF638, IFNAR2, CERS1, CASP9, ZNF557, LINC00554, APEH, USB1, NAF1, TCP1, MIR1538, FAHD2A, MPHOSPH10,
SPTB, TPM3, MAOA, CCT6P1, PIGL, AP2S1, MIR3193, FURIN, RALGAPA1P1, COX7A2L, DOCK7, SNRNP25, LINC02166, CYFIP1, POLR2I, RNU6-627P, CKAP4, KCMF1, SMIM26, TBC1D2B, RRP7BP, HACD2, ENSG00000248861, CLDN14-AS1, SEMA6B,
ENSG00000279641, ADAD2, PROK2, MARCHF6, ENSG00000223799, BAHCC1, SGK1, THSD4, METAP2, LINC03015, MCHR1, TFR2, COG4, TSTD3, MAPK12, IRF7, NXPH1, AL512625.2, C1RL-AS1, USP10, PSMD1, AC017074.2, TRAF5, TMEM223, LOC101930276,
FRMPD4, PSG6, MRPL21, OTX1, AC142472.1, KDM2A, GRK6, UNC93A, ATP6V1G1P2, AIRE, PAGR1, ENSG00000280222, ENSG00000274817, GRIK5, PINK1, C14orf132, SLC12A7, MCRIP2, DGKZ, FBXO4, CIT, TEX264, ENSG00000245059, TNK2, S100A6,
MTERF2, IPMK, CETP, EPB41L5, ZNF518A, FRMD1, HDHD2, ENSG00000280407, HAAO, MTND5P27, ADAM9, CLN8-AS1, NIFK, CARD14, CBFA2T3, TMC8, TBC1D13, PEA15, PRSS12, TFEB, PTENP1, NEMF, LINC00927, APLP1, MTRR,
ENSG00000266824, ISX-AS1, KLF14, CRTC2, ENSG00000277830, DHCR7-DT, AC145207.2, TULP1, ENSG00000241464, ZBTB32, RLF, DYRK1A, DZANK1, TINF2, AL138767.1, M1AP, SAP30L, TRIM2, AL162274.1, ENSG00000279119, MSMO1, CDK8P1, RSPO3, SNX8, MEIOSIN,
TRPS1, ERAP2, HYKK, NR1H2, ENSG00000260352, EEF2KMT, KPNA5, AC034102.3, SCAANT1, ENSG00000279619, COL6A2, RPL23AP89, ENSG00000228044, ACTN3, LRRK2, LPCAT4, AC010300.1, UCN, EMC1, TIMM22, ANKRD30A, ENSG00000231996, SPOCD1, SLC25A19, NEO1,
ENSG00000211673, ZNF185, ENSG00000266302, ZFX-AS1, SCG5, ENSG00000258957, ZNHIT3, ENSG00000229358, HYMAI, FBXO24, LOC100996660, LOC124905134, TCHP, ZFPM1, EP400, ACSBG1, PHF10, KLK10, HBM, ENSG00000249741, NAB2, SMAD4, GPAM, DSN1, ENSG00000226862,
NRCAM, LINC01011, ENSG00000237276, MYO1E, AL121761.1, MALT1, SNHG16, NECAP1, ENSG00000250316, AC016993.1, TADA1, ENSG00000283618, LETM1, PPP1R3D, TRIM11-AS1, AC008655.2, ARFIP1, SPATA4, ENSG00000271612, ENSG00000280778, CNTD1, ENSG00000243583, ENSG00000242573, TP53BP1, C2orf92,
APOB, ABCC3, ESAM, RNF2, FAM216A, PAWR, GTF2A1-AS1, LOC124904522, TEC, RN7SL135P, CLU, SQSTM1, PPM1F, METTL9, SLC39A13, CCDC38, THAP10, HDAC5, NUP62, MATK, MTUS1, ENSG00000281641, HOXB9, PITX1-AS1, TRA2A,
AC092162.2, IRF8, C1RL, RHBDL2, SRP19, APBB1IP, TMEM50A, HOMER2, AL645608.7, CFAP61, CREG2, MIR1286, AL161638.2, NUP160, ENSG00000257433, AL353708.1, SCAMP1-AS1, PIGN, KCND3, PHF5A, PINLYP, BTBD2, LCP2, NTMT1, RHPN2,
CYB5D2, WBP11, CELF2, NFASC, PACSIN3, TNFRSF10C, ZNF765, ADAP2, DNAH2, MRM2, LSM2, FSIP1, FAM86EP, RPL10AP6, ZNF664, FAM120C, LAMA3, CHCT1, FAM174C, SMAD3, SEC23B, LYPLAL1-DT, PNPT1, PODN, PUDP,
FMC1, ODF2L, PHACTR1, PIK3R2, ENSG00000236703, CXorf58, PIP4K2B, SKOR2, DPP8, SSPOP, ZDHHC12, AL132655.2, ITGB8, SPON2, NEK4, RECQL5, FTO, TRMT2B, ZP1, STRIP2, ERVE-5, SLC39A5, RPTOR, MTFMT, WASHC2FP,
PCNP, MCPH1-DT, ENSG00000235628, AP001107.5, LINC00506, ENSG00000221990, KCNS1, AAGAB, COA6, PSD2-AS1, KIAA0319L, MANBA, NF2, NDUFS7, CDK5, DET1, APBB1, AC099398.1, PIN1, HDHD5-AS1, PKD1, DENND4B, CNOT3, HSPA5-DT, ZNF114,
NSD1, RELCH, SNORD34, MRPL33, SLA, MSX1, ENSG00000276141, ENSG00000250398, DARS2, PPP2R2D, BPNT1, TIPE3, BUB3, ENSG00000280158, TUBB8P7, DMKN, ADCY8, TVP23A, AP001610.3, UMPS, ZNF808, SLC4A10, BX284668.6, LOC100129215, ALDH3A2,
KLC2, NR1D2, LOC124900200, SLC30A9, MBD3, NPAS2, ECSIT, AL590666.1, GPR158, PRSS36, AXIN1, SNX13, CCDC120, RBM24, PI3, PRR29-AS1, ELMO2, AC099508.1, MIR6730, SELENON, KCNN2, ROBO3, PRLR, VPS9D1, ENSG00000283411,
SETD1A, TMEM160, CAPN10-DT, TEAD4, ARHGEF12, SH3PXD2A, GTPBP2, SENP6, ATG4D, KIAA1614, KRT18P15, MCM4, ANKRD65, HRH1, DPY30, COMMD3, MYB, WDR83OS, C1orf74, ENSG00000280440, NUDCD3, UTP3, TMEM175, GFPT2, ENSG00000281472,
RAB11B, TUBA8, ENSG00000248092, SFXN2, ERMP1, ENSG00000272916, DRAXIN, PPIB, ENSG00000261606, POLQ, TMEM191A, RNA5SP180, SKAP1, CCDC9, CYP2S1, ENSG00000270761, CD81-AS1, SPOUT1, CHN2, AL662844.4, ENSG00000255517, IGLV2-18, ENSG00000227644, EGLN2, DYNC1I1,
LMF1-AS1, RPS6KA6, PGM3, AC126177.3, AC068418.1, ENSG00000228801, ENSG00000235787, HERC4, RAB10, NTF3, CD109-AS1, TMED10, AL034397.2, PSMA4, ENSG00000174930, ATPAF2, ANO1, SMCR8, TANGO2, LINC01003, ZNF746, SNU13, ENSG00000124224, PRICKLE3, ENSG00000242073,
KCNG2, DZIP3, MT-ND1, ILF2, CFAP97D2, NAPSA, NUP188, SLC25A37, CCSAP, ENSG00000272162, CPT2, SFN, PRANCR, AC126696.1, RAB29, MDP1, ENSG00000268614, CEMIP2, RPS9, ENSG00000224479, RNF19A, ZNF341-AS1, SEC11A, AP003385.3, MYL6B,
ZDHHC24, COPZ1, ENSG00000254929, TNXB, GRIN1, PLXDC1, GRIA1, AC034236.3, LRRC75B, TSPAN32, KBTBD11-OT1, CRACDL, EEF2, MAP3K10, RNU7-27P, LOC101928107, U47924.2, HRK, MED29, ENSG00000259784, MYD88, AL603840.1, STX18-AS1, AL022322.2, RNF113A,
C12orf56, STARD4-AS1, C14orf93, UNC50, ID1, LOC124902453, EXOSC5, LOC100422497, C5orf15, ATXN7L2, MRPL53, TRUB1, SERPINI1, GPR137C, PYM1, HNRNPH3, MATN4, ATP6V1G1, RBPMS-AS1, ENSG00000272969, ENSG00000224100, DELE1, AC026770.1, ABCD4, MED13,
CNOT6L, CHML, LOC105370802, AL355001.2, MIR6813, IVNS1ABP, CACNG4, SEC14L4, ASCC1, ERF, PSMB2, CDHR2, CATSPERQ, SOS2, MIR27A, SH3PXD2B, IL34, SPATA24, FRG1HP, UBE2E2-DT, ENSG00000198454, RPL12, ENSG00000233108, MDFI, BTN2A1,
NEK6, UPK3BP1, ZBTB48, ENSG00000258704, TNFRSF25, ENSG00000178882, ENSG00000231881, KCNG1, TAPT1, PNCK, WDR83, P3H2, CCDC80, CPPED1, RAB4A-AS1, ACRP1, AL139130.1, CLDN3, UQCRQ, AIFM1, NAA10, SUPT20H, GHDC, COL25A1, PIK3CD,
PALS2, AC124066.1, RAI2, RAD51AP1, CDK2AP2, LCNL1, LDHAL6A, MKKS, FAM110A, MIR3929, ARID4A, HIP1, TNRC6B, UBE2H, PSME2, SHANK1, SCGB3A1, DLG1, GBA1, DUSP12P1, MIR6504, ZNF573, PSEN2, IPO13, ALAD,
WWTR1, CELSR2, IAH1, KCNIP1, BSDC1, ENSG00000261147, SLC60A1, CYTH4, SNHG19, ENSG00000234419, Metazoa_SRP, ENSG00000235924, ENSG00000231160, AL450263.1, NDUFB11, LINC00552, BARHL1, LINC02661, LBX1-AS1, ENSG00000277599, AP4S1, RPL6P13, AC004771.4, IMPG1, EXOC6B,
PAX7, TM7SF3, NFE2L1, CPSF6, EDN3, BBLN, CTBP2, KANSL1L, AC008115.1, TXN2, ENSG00000279865, PSMC2, LONP1, COG5, LRFN4, ENSG00000272933, CLIP2, TMEM143, SLC35B1, PTGER2, SWAP70, MDM4, TMEM165, RFC1, AL357673.2,
SOCS3, MYCL, BBS1, SRSF5, CORO2A, HES6, ZNF276, MZF1, ZNF771, ENSG00000230124, CXCL2, AC093152.1, PMP22, MCCC1, SV2C, SAP25, ELK2AP, PSMC5, CMTM2, HP1BP3, CALD1, OPTC, ERCC2, ENSG00000250299, ENSG00000213128,
HOXD8, CD28, SLC25A48, GDAP1, LRRC42, LRP2BP, DOCK5, ENSG00000263082, AC006238.1, HERC6, ENSG00000279637, CLCN6, MHENCR, ZNF711, SUSD1, SPAG16, PTCD1, LYSMD3, SHLD3, TBC1D9B, CC2D1B, MRPL12, BTN3A3, PTGER3, PPP1CC,
ENSG00000237719, MIR5683, RND3, HSPB9, NHLRC4, RNU6-1234P, ENSG00000254791, ZFX, TOR1A, LOC100419644, AC027290.1, TRIM37, ENSG00000226944, ENSG00000205716, AP003419.2, HOXB6, TBC1D22A, ZNF551, CDC40, AC011374.1, EGFL7, DNAJC3-DT, LOC124907890, LINC02097, MRPS25,
SRPRB, AP001437.1, ENSG00000235790, UGGT1, BSPRY, AP001429.1, RXYLT1, ENSG00000168852, DDX19A-DT, SCAND1, PCSK9, SLC39A13-AS1, MUCL3, SLC4A1AP, PPCDC, ENSG00000259910, AC010320.1, PTP4A2, FBXO32, PALM2AKAP2, GGNBP2, AL160408.4, MRPL46, ENSG00000248767, POLDIP3,
CFAP74, ARG2, CCDC63, SACK1B, KRTAP10-12, SLC22A14, TLN1, SLC25A52, DDX52, LMAN2, DDOST, OR2AQ1P, VWA3B, ENSG00000206145, AC073094.1, MIR320A, ADAM2, AGO1, SGCA, MIR130AHG, LRP3, SRCIN1, CHD9, MIR3178, ENSG00000229365,
U73169.1, UQCR10, ANKRD60, MCTS1, LHX1, HSPB6, AC051619.8, DUSP4, ENSG00000269622, TASP1, CDH3, KRT17, CHKA, ZNF219, CACNA2D3, CACNA2D1, NDUFA6, MIR301A, ICAM1, PLAG1P1, ENSG00000272068, EXTL3, FAM81A, PARVG, FBXL8,
ENSG00000230997, SNX7, NRIP3-DT, BIRC5, WNK4, ENSG00000267689, ENSG00000250339, UCHL5, CMC2, ZNRF1, SNORD13, RMDN1, ENSG00000183308, MYG1, TLNRD1, CHCHD1, ARHGAP36, H1-10, HGS, ITPRIPL1, ENSG00000280893, SKOR1, TRAPPC3, ZFYVE16, MIMS2,
MGC16275, YJU2, CSDE1, RAB1B, LINC02709, AC112907.3, ENSG00000230533, KLHL8, ALDOB, ENSG00000261431, ENSG00000235910, CANT1, CAMK2G, PAM, RNF170, AL645608.8, LNCEGFL7OS, LEKR1, APBB2, FRMD4A, NUCLEOLIN, ZNF875, XPOT, SIRT7, RNU2-51P,
CACNG7, EPOR, SLC26A5, ATP2B2, AC023790.2, CDNF, MIR6737, MMS19, RSBN1L, POLR1G, PABIR1, AC026954.3, DNAJC13, AC239799.1, ENSG00000274702, TPK1, PBX1, CDKL1, AKT2, NEDD4, ANKAR, HOOK2, ZNF333, PLSCR1, TUBB2A,
AL139384.2, NOP16, VPS51, FBXL9P, ZDHHC22, ENSG00000253963, SUCLA2, MRPL17, ENSG00000231743, NSMAF, ENSG00000234961, ENSG00000004866, ARL15, ENSG00000204365, PHF21A, MT1JP, MPDU1, ENSG00000270541, CCNL1, ATP5F1D, PRKAB1, EEF1A1P36, CTU1, OR10G7, RALA,
PDE11A, AL161772.1, NUDT16L1, RAD21-AS1, KIF13A, LOC124900217, SWSAP1, GET3, IGLV1-47, C15orf40, AL360157.1, AJAP1, MIR3663, ENSG00000244265, EMC8, MTDHP1, ARPC4, ENSG00000271414, C19orf81, FLAD1, LINC02747, TM7SF2, UNC93B5, TMEM59L, PABPN1,
AL117335.1, AL157813.1, ENSG00000273961, PCSK5, BOLL, DSTN, AC211476.2, SLC16A12, PAQR5-DT, CYP24A1, ENSG00000229758, LYRM9, AL731577.2, AL161729.1, MAFB, MAPKAPK5-AS1, BECN1, CARD8, MT-RNR1, SMG1P5, AL034548.1, ACP7, ENSG00000248334, HHATL, NRM,
CCBE1, TADA3, LINC00910, MPST, KCNA3, PAWRP1, HOXB5, EXOC7, ANXA3, POMZP3, MPV17L2, CEP170, TAOK1, LNCMB2, ENSG00000267676, SLC16A10, CWC15, NCS1, IER5, CAMSAP2, SEC11C, NUDT6, ENSG00000224167, ENSG00000259687, IPO4,
SNCAIP, DPYD, IGSF9, RNF111, ENSG00000242992, MIR5091, CDK12, ERAL1, HSPB1, PEDS1, FRZB, BICRAL, AURKB, C17orf75, STAT1, SLC35B2, ATP7B, EP300-AS1, AC022400.2, LAMP3, FBLN2, ZNF646, XKR6, MAPRE2, CDC20,
PRTFDC1, ENSG00000255507, MYCNOS, LINC02882, UBQLN2, H4C13, SLC38A3, PPP3R1, PLBD2, MTG2, MRPL4, MRFAP1L2, MIR551A, AC012640.3, FOXA3, SPINT1, FKBP7, ATPAF1, CAPN15, SNORD97, PTPN6, WAPL, ENSG00000254678, AC068205.2, RUBCN,
ENSG00000225511, WDR5B-DT, PNPLA4, CFAP43, AC016027.1, VPS39, LINC02583, AC092813.2, YPEL3, FPGS, ABHD17B, SCFD2, LOC124900440, PALB2, SLC2A5, TEP1, IRAK1BP1, NDUFAF1, ATP8A2, RNF44, AC009831.1, CCDC186, KCTD15, MIR6802, RRBP1,
MIR4740, FBXW5, AC006213.2, PTPN18, RCE1, LOC124907880, TACR2, SEMA6C, LOC100422399, STYXL1, ANKRD11, RBIS, RN7SKP192, STK24, SRA1, SNORD41, RAPGEF3, AL031186.1, PKLR, LRRC46, ENSG00000224897, ENSG00000267533, API5, SNX4, SLC38A7,
MAP1A, ENSG00000246889, FBXL19, CNTRL, LRIG3-DT, LINC02643, ENSG00000249773, NOXA1, HEXD, SLC25A6P6, DVL2, PLEKHB1, ENSG00000248118, CTAGE14P, CBX6, CCNDBP1, ENSG00000231770, UBAC2, ENSG00000272374, KAT2B, ZKSCAN8, TMEM158, PPP1R8, NEIL1, TXNDC16,
ENSG00000265451, PCGF5, OXCT1, NSA2, ARMC9, LOC101926907, TMEM123-DT, CLDN5, TBC1D8, TLR5, ZNF462, ENSG00000255330, LOC388282, AL133396.2, MAT2B, GFY, ENSG00000249888, LIN37, ECI2, WASH6P, DLAT, FAM20C, MIR339, CCDC57, SF3B2,
ACP5, CCT3, SLC6A12-AS1, JMJD7-PLA2G4B, DYNLT2B, ZBTB21, AMOTL2, MAPK8IP3, TMEM234, SND1, AKT1, SNHG21, TFAP2C, ENSG00000258290, MCAT, MGAT4A, LY6E, TMEM198, WRN, OGFR, AC005225.2, LCMT2, LOC100131496, MFGE8, DKK3,
PGCKA1, WASHC2A, ENSG00000258805, SERINC1, WARS2-AS1, GARIN5B, KIF19, ENSG00000255663, ABTB3, DBH, IRS2, ENSG00000279753, NASP, DTNA, MAD2L1BP, STRN, AL451081.1, LOC105371899, MIR199B, RNF43, CDC14B, RNU6-786P, TAF12, RUSF1-DT, GJD2,
TLE4, MIOS, SLC35E1, LYRM1, SLC38A11, LOC105370792, CFAP45, AC096759.2, SDK2, LOC105372710, ST20-MTHFS, RGS17, CHST5, ENSG00000266933, ETF1, IKZF2, ENSG00000267642, ENSG00000230918, ENSG00000238257, TASOR2, SRD5A3, TMEM191C, ENSG00000280367, ENSG00000237517, SLC24A3,
RNU6-586P, AC131159.2, GFI1, HAX1, LINC03023, DEF8, CHL1, FNDC1, MORC2, SLC67A1, AGTPBP1, FTCDNL1, PFN1, RPS2P1, POLL, DORIP1, AL132642.1, AC099552.3, FAR2, OGDH, SYNPO2L, FLVCR2, AC108488.1, DDX11L17, ENSG00000265690,
LSR, BCL2L13, NHSL3, GPR137, ENSG00000275157, TECPR1, PAICS, NOP2, CHRNA3, ENSG00000254670, AL157888.1, NOTCH1, PRORSD1P, FJX1, WLS, ENSG00000250159, ENSG00000233021, AL035420.3, SLC20A2, DIP2C, SERBP1, SLC5A2, ACACA, AC008808.1, PARP1,
ENSG00000180385, MPHOSPH9, MS4A7, PFDN1, ABCB4, TRAFD1, PAAF1, ENSG00000227397, PABPC4L, ENSG00000228790, SFMBT2, CLNS1A, TMEM64, AL358472.4, ENSG00000277782, GNAQ, ENSG00000228806, AC004233.2, BAD, MIR4787, ST6GAL2, FENDRR, EFS, SYT9, ENSG00000255073,
ACBD5, VMA12, AP003071.4, SYT16, JMJD7, ENSG00000279611, SESN2, GNG11, OOSP1P1, CD44, ENSG00000265303, NGRN, SLC25A29, B3GAT2, ENSG00000283352, KHK, ENSG00000262097, TSPEAR, FGL1, HTR3E-AS1, NSD2, RN7SL110P, IGDCC4, TSSK3, VDAC2P4,
PPP1R21, PFKM, AC007991.2, ABHD4, TMEM43, NBEAL1, SNORD115-41, CTDSPL, PPIL6, LINC01264, CIB1, CYP2AB1P, TG, ENSG00000275254, SRD5A3-AS1, TAB3, SHISA6, WASF1, TMEM39A, RDH10, TARS1, PCSK1, WNT2, MEMO1, MIR3188,
APOM, RCOR1, SERINC2, ACY3, TKFC, AC004895.1, TMEM131, SF3A2, CHMP6, KCTD1, AKAP10, MEF2D, WWC1, TNFRSF1A, TMEM253, TRIM4, OR10AK1P, OOSP2, EEPD1, EPM2A, ENSG00000255234, AL138963.1, CCDC82, DYNLT2, LOC124907878,
RNU6-1278P, FGFR3P6, MT-ATP6, MIR1249, AC099684.3, ENSG00000230939, YPEL5, AKR7L, ZNF442, ENSG00000278934, ZNF174, KAT8, AC007637.1, THSD7B, LOC124900430, RNASEH2C, PRSS1, RGS5, DNAJB2, LINC02361, NMU, ZNF23, PCGF1, NT5C1A, SCARNA17,
SIRPA, RGS22, BAIAP3, RPH3AL, PMEL, MT-TH, MPPED2, TPD52L1, AARSD1, TMEM267, HK3, P4HA2, ENSG00000251461, ENSG00000245694, ZNF614, CDK2, FXYD3, ENSG00000230866, PXDNL, TMEM33, AC106739.1, TNFAIP8, FAM135A, RPL13AP27, ZNF561-AS1,
FAM86C2P, MOCS3, EMILIN1, ZNF222, AC079305.1, PIP5KL1, MIRLET7IHG, TBX15, MOB3B, PXMP4, AC027682.2, AL035404.2, HECTD2, CCNQ, ZBTB6, CCL28, KBTBD2, ACTR2, RN7SL451P, AL157400.5, ENSG00000277766, CTTN, FADS6, TICAM2, ENSG00000246095,
ENSG00000144455, SMYD5, PSPN, TIGD1, MRPL34, ARL16, ENSG00000227179, ENSG00000265179, MOV10L1, FES, ADGRB3, AP001505.1, GPC1, AC017100.1, MT1G, POT1, LINC00200, LITAF, MYOZ1, AL359711.2, FAM228B, ITPKB, AL136115.1, RPL10, AP003717.1,
LINC01946, ENSG00000268361, ENSG00000230079, MAP3K8, RALB, VCAN, SH3RF2, TDRD3, FHIP1B, NLGN1, BEGAIN, LSM4, SNAPC4, ELAVL2, CISD3, HMGA2, RNF180, VPS50, ENSG00000224458, AC091965.1, LUZP2, ENSG00000272741, ENSG00000224219, AL451085.1, MUC17,
RNA5SP528, GUCY2D, LY6D, ZNF578, ENSG00000259489, KAZALD1-DT, CCNI2, H3P1, ARHGDIA, SHISA4, EDRF1-DT, PCDHGB8P, IGKV2D-40, PLXNC1, GAA, IMPDH2, RTEL1-TNFRSF6B, C19orf48P, PRPF38A, ADGRE2, ROR2, OR2R1P, CWC27, ZNF667, TGFB1,
PLCB3, SNORD12C, PFN2, NAGPA, PPP1R9B, ENSG00000267334, VGF, ANKIB1, GTF2H5, ATP5IF1, ZFPM2, ATP6V0E1, AC008572.1, ZNF56P, DPF1, MRGPRF, RRP1B, RUSF1, KITLG, ATP6V1F, NAA15, ZNF180, DOP1A, PRXL2B, TNRC6A,
FGD5P1, L3MBTL4, LOXL1-AS1, ENSG00000258384, SLC35F1, AC109349.1, ENSG00000272410, ENSG00000270419, KBTBD11-AS1, MPPE1, KLC1, DIS3L, GANC, TMEM132E-DT, ENSG00000244513, TST, GDAP1L1, SYNCRIP, STX3, ENSG00000257720, ENSG00000237054, KCTD2, CIZ1, KYAT1, SLC12A5,
SNRNP70, ICMT-DT, SEPHS1P6, ASB6, KIAA0513, ELAC2, PTPA, ENSG00000253606, THOP1, WDSUB1, CFL2, PLA2G7, AC114488.3, B9D2, LOC124903629, ENSG00000225365, DTX3, PDHX, ANKS6, ADAMTSL1, LINC01300, LINC00229, GCC1, YARS2, THAP4,
PLXNB2, ENSG00000255909, AC004637.1, PARD6B, BZW2, NEK2-DT, EMC3, SPATA41, CENPF, ENSG00000226986, GNB2, CBLN2, DLG1-AS1, ENSG00000234494, ENSG00000269145, MAEA, NCAPG, RNASE4, PCP4, ANKRD39, CPEB4, ADAM18, FAM217A, SDHAF2, MSANTD2-AS1,
PCDHGA7, RN7SKP175, ASCC2, MPRIP, KSR1, CFD, HOMER1, TMEM150C, MAP4K3, DHDH, HILPDA, SEPTIN7P6, ENSG00000213089, RPL6, PLPP4, LOC107986277, RFTN1, ACTR10, LOC107984948, RDX, PADI4, PRAC1, DHH-AS1, ASPM, DERA,
TENT5C-DT, AC005339.1, RTL10, HSD17B14, NKRF, IQUB, PUS7L, CARMIL2, BMS1P4-AGAP5, LOC105379178, ENSG00000259319, LMO7, LINC03008, MFAP2, EIF4ENIF1, LOC124904535, LCN6, KIF2C, AC135895.1, RRP8, TRIM41, C1QL4, TANGO6, PARP4, RNF41,
AC010319.3, AL512506.1, RTL8B, TAS1R3, PAMR1, CUTA, ENSG00000233058, ZNF594-DT, ENSG00000164053, ENSG00000229239, U2SURPP1, ENSG00000258665, LRRC38, USP5, LKAAEAR1, AC079305.3, CATSPERH, ZC3H14, C18orf54, AP005131.3, AC099811.5, ENSG00000260308, CHRNA4, TAFAZZIN, RNA5SP415,
CEP120, MIR4689, HELZ, MARK4, ARRDC3, SIM1, PTPRF, EMC7, ENSG00000227671, ELP1, AL132822.1, HPSE, CACTIN, GATM, SLC9A1, RPRML, CXCR6, PRKRIP1, HSPA12A, CERS2, ANKRD30B, ENSG00000184523, ENSG00000237945, RPS2, HNRNPR,
PCDHA14, ILK, NIPSNAP3B, EFNA3, ALCAM, AACS, AL118522.1, NOTCH2NLA, CEP85L, DAZAP1, S1PR5, TEPSIN, PTH2, SH3BGR, PSMB4, MT-ND4, ENSG00000256725, BMPR1A, FANCA, PDSS2, AC008415.1, AL117379.1, WIZ, SLC12A2, ENSG00000229107,
ACTB, ZNF16, TMEM167B, MBNL3, ENSG00000219992, STT3A, CDHR5, CCDC6, SULF1, RAP1GAP, SMURF2, SEPTIN7-DT, FBN1, POLR2L, C22orf46P, PTMS, AC012181.2, ENSG00000261553, FAM86C1P, CCDC97, DCAF5, AC104417.2, ATP13A2, USP46, ZFYVE28,
PREX2, GIT2, WDR97, GSTM5, EPB41L4B, PHB1, NRSN1, RGS20, SF3A1, ENSG00000255166, ENSG00000254479, ENSG00000226886, IGHD1-26, SRRM3, TERF1, MIR7155, SMG8, ENSG00000215270, LMBR1L, MAZ, FAH, RHOA, ARL3, SYF2, RAP1B
